Disease: Reynolds Syndrome
Species: Homo sapiens
Database: Rat Genome Database disease ontology annotations
Identifier: DOID:9003114
Synonyms: PRIMARY BILIARY CIRRHOSIS, SCLERODERMA, RAYNAUD DISEASE, AND TELANGIECTASIA
Parent terms: is a Raynaud disease; is a primary biliary cholangitis; is a telangiectasis; is a systemic scleroderma
Evidence codes: IAGP association of genotype and phenotype

Genes annotated directly (1):
- LBR (lamin B receptor): IAGP from OMIM; IAGP from ClinVar PMID:18382993; IAGP from ClinVar PMID:20522425; 1 more
